Gene set: phosphoacceptor
Species: Homo sapiens
Database: Harmonizome dataset Phosphosite Textmining Biological Term Annotations
Set type: biological term
Association: protein-biological term associations by occurrence of biological term in abstracts of publications describing phosphosite on protein
Measurement: association by text-mining

Genes (57):
ACO1 ADRB2 APC AQP2 ATM BCL2L11 BDKRB2 C5AR1 CD3G CDK11B CEBPB CFL1 CREB1 HDAC3 HDAC8 HIRA HNRNPK HSP90B1 IER3 IRF3 JDP2 JUN LMNA MAFA MAPK1
MAPK12 MAPK14 MAPK3 MAPKAPK5 MARK3 MCM3 MEF2A MEF2C MEF2D MYB NACA NFIL3 NFKBIA NKX3-1 PAK2 PCYT1A PDLIM4 POU1F1 PPP1R14D PRH2 PRKD1 RELA RELB RUNX2 RXRA
SLC12A2 SLC6A3 STAT6 SYK SYN1 TEK TP53
